Organism: Homo sapiens
Source: TransmiR v3, ChIP-seq

Level 1: binding at a predicted promoter (5):
- hsa-mir-3648-2
- hsa-mir-6724-2
- hsa-mir-10396a
- hsa-mir-12136
- hsa-mir-6724-3

Transcription factor: HIF3A (hypoxia inducible factor 3 subunit alpha)
